# ribonuclease [poly-(U)-specific] activity

Organism: Schizosaccharomyces pombe
Source: Gene Ontology annotations
Aspect: molecular function
Evidence codes: IDA direct assay

Catalysis of the endonucleolytic cleavage of poly(U) to fragments terminated by 3'-hydroxy and 5'-phosphate groups.

Shown not to apply (1):
- cid14 (TRAMP complex poly(A) polymerase subunit Cid14): enables, IDA PMID:17512405

Identifier: GO:0033895
Parent terms: is a RNA endonuclease activity producing 5'-phosphomonoesters, hydrolytic mechanism
